Pericytes, Eye
Homo sapiens, singleCellBase

Papers: Molecular taxonomy of Human ocular outflow tissues defined by single-cell transcriptomics
Tissue: Eye

Markers, PMID 32439707 (2):
- RGS5 (regulator of G protein signaling 5)
- TAGLN (transgelin)
